Gene set: RT-4
Species: Homo sapiens
Database: Enrichr library DepMap WG CRISPR Screens Broad CellLines 2019
Set type: genes whose CRISPR knockout reduces the fitness of a cancer cell line
Resource: https://depmap.org/

Genes (326):
TMOD2, COX18, H1-4, ASAH1, SYT5, NDUFA9, CEP55, HPCA, ZNF835, COL5A2, FADS3, BTBD1, APEX1, SPEF1, ATP13A2, DIAPH1, ZNF506, PRDM11, CALCB, RNASE9, TRPV6, BEST2, ATP5PF, TLE3, TRNP1,
SPATA20, PARN, PLTP, TTLL11, LIPT2, KCNJ4, ACOT4, EHMT1, CRHBP, RD3, ATG2A, MED23, TMEM240, WDR83OS, PRKD2, ATP5PO, ZBTB7A, DPM3, MAN2C1, UBE2Z, ZNF224, CXCL2, IFT172, HDGF, COX19,
PSMF1, UGCG, RHEB, IGFBP4, HAX1, EML2-AS1, RSAD1, PSPC1, MEX3B, ATMIN, MT2A, SOS1, PCDH20, SLAMF9, SLBP, ZBED4, ITPA, ZC3H11A, FIBP, CHRNG, SDSL, SP2, SMTN, ACTR5, ADGRB1,
ALDH18A1, EHBP1L1, CSHL1, GDF7, RANBP10, TP63, RASA4, TAF1A, ACE, GPX2, MRPL24, RFX6, CD4, ZNF69, SCRT1, TSC22D2, ZNF174, RRAGC, COX6A1, ACOT12, KRT32, SP5, CLPS, COX11, OR6B3,
LYRM2, MICB, FIS1, KIF6, USP21, RHOA, SLC23A3, REC8, CDA, TM2D1, SLC25A28, MARK2, ACAP1, GLYR1, FSCN2, FITM1, ATP6V0A4, SLC27A2, PTDSS1, SPATA31A5, LRRC10B, CTNNBIP1, PNKD, GNG3, ARMC5,
PCNX3, DHX58, NFKBIB, KRTAP4-7, CIT, ATP5PB, BECN1, EAPP, PBRM1, WDR62, EGLN1, NANOG, CHTOP, NCOA4, PSMD9, WRAP53, ARF1, SERF2, SMYD2, TMEM259, CIMAP3, KCTD10, EGLN2, FAHD2A, KIAA1143,
HDLBP, EFEMP2, DHX34, KCTD5, GOLGA6L6, JMY, DLX3, H2BC12, RARRES2, FPGS, CATSPER2, KIRREL2, XPC, NDUFA5, SLC35G6, CLCC1, AP3B2, ELP4, SMPDL3A, EFR3A, TEKT1, FOXA1, FLII, ANGPT1, ACOX1,
FZD1, SETD5, MRPL48, BIRC8, GRIN2A, EGR2, PGPEP1, ZNF335, FEM1A, MRPL22, KRT7, OR8I2, NUFIP1, CHLSN, PTP4A2, SDHAF1, MPHOSPH6, UQCC2, ITGAV, NDUFS8, DGCR8, TRIT1, FABP5, CPAMD8, SPAG9,
TMBIM4, ATP1A4, CIAO2A, PPFIA4, CALM1, LCMT1, PHAF1, KRAS, PTRH1, SERINC4, MYO9B, POU2AF1, KCTD2, IFT57, TCF19, ARHGEF11, NSD3, MARCKSL1, RNF115, ARID1A, MAPK8IP3, DPF2, FCGR1BP, BRAT1, SPATS2L,
SLX9, CEBPB, MBTD1, MCM10, CDK4, SPR, ERMN, TMEM40, NSUN4, H2BC9, PLCE1, HAP1, H2BC10, FCAMR, TP53BP1, SREBF1, NPPC, GON7, ABCB6, DNAJB12, CTBP2, LRRC3, GCSH, CAMLG, WDR83,
CRX, DERL2, SLC19A2, MAEA, KLHDC8A, AAAS, C11orf68, IGFBP5, DOCK6, DPYD, SLAIN2, RNASET2, NPIPA5, POU2F3, FOXL2NB, CTAGE1, LDLR, ITGB5, RAB7A, DMRTA2, DHRS3, ARHGAP1, NDUFS3, YAP1, PEX5,
SNRPB2, HOXD13, TRIM46, PGAP3, EIF3J, METTL25, BAG2, WDR93, TMEM106A, TAF4, MEMO1, RABGEF1, HLA-B, ANG, S100A11, GFM2, STXBP1, HSD17B3, IPO4, H1-3, KLF5, AP1G2, SSX2IP, KIF20A, FAM234B,
SLC22A25, EXOC6B, RFFL, TEKT2, LYZL4, MYCBP, HAPLN4, TBP, MINDY2, REEP6, CEACAM6, LMOD1, ME1, CYP4B1, CIC, PRKAR2A, RABEP1, KRT19, MRI1, SELENOW, NTF3, NUMB, MZF1, AVEN, CEP250,
TRMT61A
